Organism: Homo sapiens
Source: Probes & Drugs

Targets (6):
- FGFR1 (fibroblast growth factor receptor 1): biochemical pActivity 7.49
- FGFR3 (fibroblast growth factor receptor 3): biochemical pActivity 8.23
- FLT1 (fms related receptor tyrosine kinase 1): biochemical pActivity 6.95
- PDGFRB (platelet derived growth factor receptor beta): biochemical pActivity 8.1
- PDGFRA (platelet derived growth factor receptor alpha): biochemical pActivity 6.98
- KDR (kinase insert domain receptor): biochemical pActivity 8.42

Compound: Intedanib
